Organism: Caenorhabditis elegans
Source: Gene Ontology annotations
Aspect: cellular component
Evidence codes: IBA biological aspect of ancestor

Genes annotated directly (1):
- ctps-1 (CTP synthase): is active in, IBA

GO term: cytoophidium
A filamentous, membrane-less subcellular structure composed primarily of polymerized metabolic enzymes, most notably cytidine triphosphate synthase (CTPS). Cytoophidia are evolutionarily conserved structures found across archaea, bacteria, and eukaryotes.
Identifier: GO:0097268
Parent terms: is a supramolecular fiber
